Relations of Homo sapiens AATF in curated interaction databases, through Pathway Commons

AATF interacts with ABT1 (BioGRID) [PMID 33961781]; ADAR (BioGRID) [PMID 31363146]; ADARB1 (BioGRID) [PMID 33961781]; APP (IntAct) [PMID 32814053]; AR (BioGRID) [PMID 23146908]; ATM (IntAct/HPRD) [PMID 17157788]; ATR (IntAct/HPRD) [PMID 17157788]; AURKA (BioGRID) [PMID 28218735]; BCLAF1 (BioGRID) [PMID 31363146]; BRCA1 (BioGRID) [PMID 25996291]; BRD4 (BioGRID) [PMID 30554943]; BRIX1 (BioGRID) [PMID 26344197]; BTRC (BioGRID) [PMID 25900982]; BYSL (BioGRID) [PMID 31363146]; CAND1 (IntAct/BioGRID) [PMID 21145461]; CCAR1 (BioGRID) [PMID 31363146]; CCAR2 (BioGRID) [PMID 31363146]; CCDC124 (BioGRID) [PMID 31363146]; CCT5 (BioGRID) [PMID 31363146]; CDC14B (IntAct/BioGRID) [PMID 27880917]; CENPA (BioGRID) [PMID 34079125]; CEP164 (IntAct/BioGRID) [PMID 26638075]; CHCHD1 (BioGRID) [PMID 32877691]; CHD3 (BioGRID) [PMID 28977666]; CHEK1 (IntAct/HPRD) [PMID 17157788].
AATF interacts with CHEK2 (IntAct/BioGRID/HPRD) [PMID 17157788]; CHTOP (BioGRID) [PMID 31363146]; CIT (BioGRID) [PMID 31586073]; CPD (IntAct/BioGRID) [PMID 21988832]; CPSF7 (BioGRID) [PMID 31363146]; CRY1 (IntAct) [PMID 23133559]; CSDE1 (BioGRID) [PMID 31363146]; CSTF2 (BioGRID) [PMID 31363146]; DAPK3 (BioGRID/HPRD) [PMID 10580117, 23146908]; DAZAP1 (BioGRID) [PMID 31363146]; DAZAP2 (IntAct/BioGRID/HPRD) [PMID 16189514]; DCAF13 (BioGRID) [PMID 31363146]; DCPS (BioGRID) [PMID 29478914]; DDX18 (BioGRID) [PMID 31363146]; DDX21 (BioGRID) [PMID 31363146]; DDX23 (BioGRID) [PMID 34079125]; DDX39B (BioGRID) [PMID 31363146]; DDX47 (BioGRID) [PMID 31363146]; DDX50 (BioGRID) [PMID 31363146]; DDX52 (BioGRID) [PMID 26344197]; DDX56 (BioGRID) [PMID 26344197]; DGCR8 (BioGRID) [PMID 33961781]; DHX16 (BioGRID) [PMID 31363146]; DHX40 (BioGRID) [PMID 34079125]; DHX9 (BioGRID) [PMID 31363146].
AATF interacts with DOT1L (BioGRID) [PMID 35850772]; E2F1 (BIND) [PMID 12808131]; E2F4 (BioGRID) [PMID 35253629]; EBNA1BP2 (BioGRID) [PMID 26344197]; ECT2 (BioGRID) [PMID 31586073]; EFNB3 (IntAct/BioGRID) [PMID 21988832]; EIF3A (BioGRID) [PMID 31363146]; EIF3E (BioGRID) [PMID 31363146]; EIF3F (BioGRID) [PMID 31363146]; EIF4B (BioGRID) [PMID 31363146]; EIF4E (BioGRID) [PMID 31363146]; EMG1 (BioGRID) [PMID 31363146]; ESF1 (BioGRID) [PMID 26344197]; ESR1 (IntAct/BioGRID) [PMID 31527615]; ESR2 (BioGRID) [PMID 29509190]; EVPL (BioGRID) [PMID 35271311]; EXOC2 (BioGRID) [PMID 31363146]; FBL (IntAct/BioGRID) [PMID 29568061, 31363146, 34079125]; FBXO7 (BioGRID) [PMID 27503909]; FBXW11 (BioGRID) [PMID 25515538, 25900982]; FGF13 (BioGRID) [PMID 33961781]; FGF8 (IntAct/BioGRID) [PMID 28514442, 33961781]; FGFBP1 (BioGRID) [PMID 33961781]; FOXA1 (BioGRID) [PMID 27926873]; FUBP3 (BioGRID) [PMID 31363146].
AATF interacts with FXR1 (BioGRID) [PMID 31363146]; FXR2 (BioGRID) [PMID 31363146]; GLI4 (BioGRID) [PMID 33961781]; GTPBP4 (BioGRID) [PMID 31363146]; H1-1 (BioGRID) [PMID 33961781]; H1-10 (BioGRID) [PMID 31363146]; H1-2 (BioGRID) [PMID 33961781]; H1-3 (BioGRID) [PMID 33961781]; H1-4 (BioGRID) [PMID 33961781]; H1-7 (BioGRID) [PMID 33961781]; H2AB2 (BioGRID) [PMID 33961781]; H2AB3 (BioGRID) [PMID 33961781]; H2AC11 (BioGRID) [PMID 33961781]; H2AC13 (BioGRID) [PMID 33961781]; H2AC15 (BioGRID) [PMID 33961781]; H2AC16 (BioGRID) [PMID 33961781]; H2AC17 (BioGRID) [PMID 33961781]; H2AC4 (BioGRID) [PMID 27248496]; H2AC8 (BioGRID) [PMID 27248496]; H4C1 (BioGRID) [PMID 30804502, 31363146]; H4C11 (BioGRID) [PMID 30804502, 31363146]; H4C12 (BioGRID) [PMID 30804502, 31363146]; H4C13 (BioGRID) [PMID 30804502, 31363146]; H4C14 (BioGRID) [PMID 30804502, 31363146]; H4C15 (BioGRID) [PMID 30804502, 31363146].
AATF interacts with H4C16 (BioGRID) [PMID 30804502, 31363146]; H4C2 (BioGRID) [PMID 30804502, 31363146]; H4C3 (BioGRID) [PMID 30804502, 31363146]; H4C4 (BioGRID) [PMID 30804502, 31363146]; H4C5 (BioGRID) [PMID 30804502, 31363146]; H4C6 (BioGRID) [PMID 30804502, 31363146]; H4C8 (BioGRID) [PMID 30804502, 31363146]; H4C9 (BioGRID) [PMID 30804502, 31363146]; HDLBP (BioGRID) [PMID 36244648]; HEATR1 (BioGRID) [PMID 31363146]; HIPK2 (BioGRID) [PMID 25210797]; HNF4A (BIND) [PMID 14988562]; HNRNPA1 (BioGRID) [PMID 31363146]; HNRNPA2B1 (BioGRID) [PMID 31363146]; HNRNPC (BioGRID) [PMID 31363146]; HNRNPH1 (BioGRID) [PMID 31363146]; HNRNPL (BioGRID) [PMID 31363146]; HNRNPR (BioGRID) [PMID 31363146]; HNRNPU (IntAct/BioGRID) [PMID 26496610]; HNRNPUL2 (BioGRID) [PMID 31363146]; HSPA8 (BioGRID) [PMID 32687490]; IFI16 (BioGRID) [PMID 25693804]; IGF2BP1 (BioGRID) [PMID 31363146]; IGF2BP2 (BioGRID) [PMID 31363146]; IGF2BP3 (BioGRID) [PMID 31363146].
AATF interacts with ILF3 (BioGRID) [PMID 31363146]; IMP4 (BioGRID) [PMID 31363146]; JUN (IntAct) [PMID 25609649]; KAT2A (IntAct) [PMID 29232376]; KHDRBS3 (BioGRID) [PMID 31363146]; KHSRP (BioGRID) [PMID 31363146]; KIF23 (BioGRID) [PMID 31586073]; KIF2A (BioGRID) [PMID 31363146]; KRI1 (BioGRID) [PMID 26344197]; KRR1 (BioGRID) [PMID 26344197, 33961781]; LAMA3 (BioGRID) [PMID 14761944]; LAMC3 (IntAct/BioGRID) [PMID 30021884]; LARP1 (BioGRID) [PMID 31363146]; LDOC1 (IntAct/BioGRID/HPRD) [PMID 16189514]; LENG8 (BioGRID) [PMID 31363146]; LIN28A (BioGRID) [PMID 24778252, 33961781]; LLPH (BioGRID) [PMID 31363146]; LRPPRC (BioGRID) [PMID 31363146]; LZTR1 (IntAct/BioGRID) [PMID 20211142]; MAGEB2 (BioGRID) [PMID 33961781]; MAGED1 (BioGRID) [PMID 17488777]; MAGOHB (BioGRID) [PMID 31363146]; MAPKAPK2 (IntAct) [PMID 22909821]; MAPT (IntAct/BioGRID/HPRD) [PMID 14697667]; MATR3 (BioGRID) [PMID 31363146].
AATF interacts with MDM2 (BioGRID) [PMID 17468107, 25210797]; MEN1 (BioGRID) [PMID 35850772]; MMS19 (BioGRID) [PMID 22678362]; MNDA (IntAct/BioGRID) [PMID 25665578]; MNS1 (IntAct) [PMID 32296183]; MPHOSPH10 (BioGRID) [PMID 26344197, 31363146]; MPHOSPH6 (BIND/IntAct/HPRD) [PMID 15231747]; MRPS16 (BioGRID) [PMID 31363146]; MRPS23 (BioGRID) [PMID 31363146]; MRPS25 (BioGRID) [PMID 31363146]; MRPS34 (BioGRID) [PMID 31363146]; MSN (BioGRID) [PMID 35271311]; MYC (BioGRID) [PMID 29467282, 30415952, 36424410]; MYCBP2 (IntAct/BioGRID) [PMID 21653829]; MYCN (BioGRID) [PMID 35013218]; MYO1B (BioGRID) [PMID 31363146]; NAT10 (BioGRID) [PMID 31363146, 33961781]; NBR1 (BioGRID) [PMID 31363146]; NCBP1 (BioGRID) [PMID 31363146]; NCBP2 (BioGRID) [PMID 31363146]; NCBP3 (BioGRID) [PMID 31363146]; NCL (BioGRID) [PMID 31363146]; NEDD4L (IntAct/BioGRID) [PMID 21988832]; NEIL1 (BioGRID) [PMID 33961781]; NGDN (IntAct/BioGRID) [PMID 25416956, 30021884, 31363146, 33961781, 35271311].
AATF interacts with NIFK (BioGRID) [PMID 34079125]; NIPSNAP2 (BioGRID) [PMID 31363146]; NOC2L (BioGRID) [PMID 26344197]; NOC4L (BioGRID) [PMID 31363146]; NOL10 (IntAct/BioGRID) [PMID 26344197, 28514442, 31363146, 33961781]; NOL6 (BioGRID) [PMID 26344197, 31363146]; NOLC1 (BioGRID) [PMID 31363146]; NOP14 (BioGRID) [PMID 31363146]; NOP2 (BioGRID) [PMID 31363146]; NOP56 (BioGRID) [PMID 34079125]; NOS1AP (BioGRID) [PMID 31363146]; NPM1 (BioGRID) [PMID 33961781]; NPM3 (BioGRID) [PMID 33961781]; NR2C2 (BioGRID) [PMID 30463901]; NR3C1 (BioGRID) [PMID 31182584]; NUP43 (BioGRID) [PMID 37689310]; NXF1 (BioGRID) [PMID 22658674, 29395067]; OBSL1 (BioGRID) [PMID 24711643]; PA2G4 (BioGRID) [PMID 31363146]; PABPC4 (BioGRID) [PMID 31363146]; PALS2 (BioGRID/HPRD) [PMID 15231747]; PARP1 (BioGRID) [PMID 31363146, 34079125]; PAWR (BioGRID/HPRD) [PMID 14627703]; PCBD2 (IntAct/BioGRID) [PMID 20211142]; PDCD11 (BioGRID) [PMID 31363146].
AATF interacts with PES1 (BioGRID) [PMID 31363146]; PHB2 (BioGRID) [PMID 31363146]; PHF5A (BioGRID) [PMID 31363146]; PHRF1 (BioGRID) [PMID 31363146]; PIK3R1 (IntAct) [PMID 32814053]; PIN1 (BioGRID) [PMID 17468107]; PLEKHA4 (BioGRID) [PMID 31091453]; POLR1G (BioGRID) [PMID 34079125]; POLR2J (BIND/IntAct/BioGRID/HPRD) [PMID 10783144]; PPP1CB (BioGRID) [PMID 31363146]; PRC1 (BioGRID) [PMID 31586073]; PRKRA (BioGRID) [PMID 33961781]; PRPF19 (BioGRID) [PMID 31363146]; PRRC2A (BioGRID) [PMID 31363146]; PRRC2C (BioGRID) [PMID 31363146]; PUM1 (BioGRID) [PMID 31363146]; PUM3 (BioGRID) [PMID 26344197]; PYHIN1 (BioGRID) [PMID 28077445]; QKI (BioGRID) [PMID 31363146]; RAB11A (BioGRID) [PMID 35271311]; RABL6 (BioGRID) [PMID 31363146]; RAC1 (IntAct) [PMID 32814053]; RAF1 (BioGRID) [PMID 36244648]; RALY (BioGRID) [PMID 31363146]; RARA (BioGRID) [PMID 33961781].
AATF interacts with RB1 (BIND/BioGRID/HPRD) [PMID 10783144, 12450794]; RBBP8 (IntAct) [PMID 10783144]; RBL1 (BioGRID) [PMID 12450794]; RBL2 (BioGRID) [PMID 12450794]; RBM10 (BioGRID) [PMID 31363146]; RBM19 (BioGRID) [PMID 33961781]; RBM22 (BioGRID) [PMID 31363146]; RBM26 (BioGRID) [PMID 31363146]; RBM4B (BioGRID) [PMID 33961781]; RCL1 (BioGRID) [PMID 31363146]; RELA (IntAct/BioGRID/HPRD) [PMID 17157788]; RIOK1 (BioGRID) [PMID 21081503]; RNPS1 (BioGRID) [PMID 31363146]; RPF2 (BioGRID) [PMID 26344197, 31363146]; RPL10 (IntAct/BioGRID) [PMID 26496610, 33961781]; RPL11 (BioGRID) [PMID 33961781]; RPL13 (BioGRID) [PMID 31363146, 33961781]; RPL13A (BioGRID) [PMID 31363146, 33961781]; RPL17 (BioGRID) [PMID 33961781]; RPL19 (BioGRID) [PMID 33961781]; RPL22 (BioGRID) [PMID 31363146]; RPL23AP32 (BioGRID) [PMID 33961781]; RPL26 (BioGRID) [PMID 31363146]; RPL3 (BioGRID) [PMID 33961781]; RPL31 (BioGRID) [PMID 31363146, 33961781, 34079125].
AATF interacts with RPL32 (BioGRID) [PMID 31363146]; RPL35 (BioGRID) [PMID 33961781]; RPL35A (BioGRID) [PMID 31363146]; RPL36 (BioGRID) [PMID 31363146]; RPL36AL (BioGRID) [PMID 33961781]; RPL4 (BioGRID) [PMID 33961781]; RPL6 (BioGRID) [PMID 31363146]; RPL7A (BioGRID) [PMID 33961781]; RPL8 (BioGRID) [PMID 31363146]; RPLP0 (BioGRID) [PMID 33961781]; RPRD2 (BioGRID) [PMID 31363146]; RPS10 (BioGRID) [PMID 31363146, 33961781]; RPS16 (BioGRID) [PMID 31363146]; RPS18 (BioGRID) [PMID 31363146]; RPS19 (BioGRID) [PMID 31363146, 33961781]; RPS2 (IntAct/BioGRID) [PMID 26186194, 28514442, 31363146, 33961781]; RPS20 (BioGRID) [PMID 31363146]; RPS23 (BioGRID) [PMID 31363146]; RPS24 (BioGRID) [PMID 34079125]; RPS25 (BioGRID) [PMID 31363146]; RPS27A (BioGRID) [PMID 31363146]; RPS27L (BioGRID) [PMID 31363146]; RPS3 (BioGRID) [PMID 33961781]; RPS3A (BioGRID) [PMID 33961781]; RPS6 (IntAct/BioGRID) [PMID 29568061, 33961781, 34079125].
AATF interacts with RPS8 (BioGRID) [PMID 26186194, 33961781]; RPS9 (BioGRID) [PMID 31363146]; RPSA (BioGRID) [PMID 33961781]; RPSA2 (BioGRID) [PMID 33961781]; RRP12 (BioGRID) [PMID 31363146]; RRP1B (BioGRID) [PMID 31363146]; RSL1D1 (BioGRID) [PMID 31363146]; RTEL1 (BioGRID) [PMID 26496610]; SAFB2 (BioGRID) [PMID 31363146]; SARS2 (BioGRID) [PMID 31363146]; SCARNA22 (BioGRID) [PMID 22751105]; SIRT6 (BioGRID) [PMID 34244565]; SIRT7 (BioGRID) [PMID 22586326]; SLC25A1 (BioGRID) [PMID 31363146]; SLC25A5 (BioGRID) [PMID 31363146]; SLFN11 (BioGRID) [PMID 33536335]; SLIRP (BioGRID) [PMID 31363146]; SLTM (BioGRID) [PMID 31363146]; SLX4 (BioGRID) [PMID 37071664]; SLX9 (BioGRID) [PMID 31363146]; SMAD3 (IntAct/BioGRID) [PMID 21988832]; SMC3 (BioGRID) [PMID 31363146]; SMC5 (IntAct) [PMID 36373674]; SND1 (BioGRID) [PMID 31363146]; SNIP1 (BioGRID) [PMID 30404004].
AATF interacts with SNRNP40 (BioGRID) [PMID 37689310]; SNW1 (BioGRID) [PMID 31363146]; SP1 (IntAct/BioGRID/HPRD) [PMID 12847090]; SPDYE4 (IntAct) [PMID 35016035]; SRP14 (BioGRID) [PMID 33961781]; SRPK2 (IntAct/BioGRID) [PMID 32707033]; SRRM2 (BioGRID) [PMID 31363146]; SRRT (BioGRID) [PMID 31363146]; SRSF1 (BioGRID) [PMID 33961781]; SRSF3 (BioGRID) [PMID 31363146]; SRSF4 (BioGRID) [PMID 33961781]; SRSF6 (BioGRID) [PMID 33961781]; SS18L1 (IntAct/BioGRID) [PMID 20211142]; STAU1 (BioGRID) [PMID 31363146, 36232890]; SURF6 (BioGRID) [PMID 33961781]; TADA2A (IntAct) [PMID 29232376]; TADA2B (IntAct) [PMID 29232376]; TADA3 (IntAct) [PMID 29232376]; TBL3 (BioGRID) [PMID 26344197, 31363146]; THOC1 (BioGRID) [PMID 31363146]; THOC2 (BioGRID) [PMID 31363146]; THOC5 (BioGRID) [PMID 31363146]; THOC7 (BioGRID) [PMID 31363146]; THRAP3 (BioGRID) [PMID 31363146]; TJP1 (BioGRID) [PMID 31363146].
AATF interacts with TMSB4Y (BioGRID) [PMID 33961781]; TP53 (BioGRID) [PMID 25996291, 31363146]; TRIM67 (BioGRID) [PMID 36215168]; TSG101 (BioGRID/HPRD) [PMID 14761944, 23146908]; U2AF1 (BioGRID) [PMID 31363146]; UPF1 (BioGRID) [PMID 31363146]; UTP14A (BioGRID) [PMID 31363146]; UTP20 (BioGRID) [PMID 31363146]; UTP25 (BioGRID) [PMID 31363146]; UTP6 (BioGRID) [PMID 31363146]; WDR36 (BioGRID) [PMID 26344197, 31363146]; WDR43 (BioGRID) [PMID 31363146]; WDR46 (BioGRID) [PMID 31363146]; XPO1 (BioGRID) [PMID 26673895]; XRN2 (BioGRID) [PMID 31363146]; YLPM1 (BioGRID) [PMID 31363146]; ZC3H10 (BioGRID) [PMID 33961781]; ZC3H11A (BioGRID) [PMID 31363146]; ZC3H14 (BioGRID) [PMID 31363146]; ZC3H3 (BioGRID) [PMID 33961781]; ZFR (BioGRID) [PMID 31363146]; ZNF2 (IntAct/BioGRID) [PMID 28514442]; ZNF324B (IntAct/BioGRID) [PMID 28514442]; ZNF326 (BioGRID) [PMID 31363146]; ZNF330 (BioGRID) [PMID 34079125].
AATF interacts with ZNF346 (BioGRID) [PMID 33961781]; ZNF468 (IntAct/BioGRID) [PMID 21988832]; ZNF668 (BioGRID) [PMID 33961781]; ZRANB1 (BioGRID) [PMID 35944360].
AATF is in a complex with NGDN (CORUM) [PMID 27599843]; NOL10 (CORUM) [PMID 27599843].